Organism: Homo sapiens
Source: MSigDB 2026.2.Hs, GO biological process

Members (13):
SLC30A2 SLC17A9 MFSD1 SLC30A3 SLC15A4 SLC45A1 AP3D1 SLC30A4 CTNS SLC66A1LP TMEM44 SLC66A1 SLC46A3

Gene list: GOBP_VACUOLAR_TRANSMEMBRANE_TRANSPORT
vacuolar transmembrane transport
Exact source: GO:0034486
